microRNA: rno-miR-3557-3p
Species: Rattus norvegicus
Database: miRDB v6.0
Method: targets predicted by MirTarget, scored from 50 to 100; a score above 80 is most likely real

Predicted targets, score 80 to 90 (71):
Abcc4 Add3 Adh5 Ahcyl2 Aldh7a1 Ano6 Arl8b Atp6v0a4 Bhlhe22 Bpifb3 C14h5orf52 C1h19orf47 Cap1 Cat Cgnl1 Chst9 Coq2 Cryaa Ddx3 Dmbx1 Dsn1 Elf3 Etnk1 Foxo4 Galr1
Gria4 Hltf Ing5 Ipo9 Iscu Kcnd2 Lamc1 Lbh Lgalsl Magebl1 Mrpl13 Mtf1 Nab1 Nip7 Npy Orai2 Pgm2l1 Pole3 Prpsap2 Ptges Pxn Rad51 Rbm20 Rc3h2 Rock2
Runx1t1 Serf2 Serp1 Serpinf2 Socs5 Sp2 Spin2a Srrm2 Sv2b Tcp11l1 Tectb Thbs2 Tmem126a Tmem178b Trub1 Usp32 Wfdc6a Zbed4 Zbtb5 Zmat2 Zmat3

Predicted targets, score 90 to 100 (27):
- Aldh5a1 (aldehyde dehydrogenase 5 family, member A1)
- Ampd3 (adenosine monophosphate deaminase 3)
- Asf1a (anti-silencing function 1A histone chaperone)
- Cnot6l (CCR4-NOT transcription complex, subunit 6-like)
- Crebl2 (cAMP responsive element binding protein-like 2)
- Cul3 (cullin 3)
- Cyb5b (cytochrome b5 type B)
- Cyp2b1 (cytochrome P450, family 2, subfamily b, polypeptide 1)
- Cyp2b2 (cytochrome P450, family 2, subfamily b, polypeptide 2)
- Ei24 (EI24, autophagy associated transmembrane protein)
- Fiz1 (FLT3-interacting zinc finger 1)
- Fxyd6 (FXYD domain-containing ion transport regulator 6)
- Gca (grancalcin)
- Ggnbp2 (gametogenetin binding protein 2)
- Hdac1 (histone deacetylase 1)
- Hnrnpc (heterogeneous nuclear ribonucleoprotein C)
- Htr2c (5-hydroxytryptamine receptor 2C)
- Mpped2 (metallophosphoesterase domain containing 2)
- Nr2f1 (nuclear receptor subfamily 2, group F, member 1)
- Olfml3 (olfactomedin-like 3)
- Pgm2 (phosphoglucomutase 2)
- Pnma1 (PNMA family member 1)
- Rxrb (retinoid X receptor beta)
- Scara5 (scavenger receptor class A, member 5)
- Taf8 (TATA-box binding protein associated factor 8)
- Trappc3 (trafficking protein particle complex subunit 3)
- Wnt9b (Wnt family member 9B)

Transcript models since retired from RefSeq, score 80 or more (2):
NM_001108718, NM_001271241
